Organism: Homo sapiens
Source: miEAA, miRWalk GO mature

microRNAs (24):
hsa-miR-10b-5p hsa-miR-1226-3p hsa-miR-124-3p hsa-miR-129-5p hsa-miR-144-3p hsa-miR-155-5p hsa-miR-181a-5p hsa-miR-200a-3p hsa-miR-214-3p hsa-miR-221-3p hsa-miR-23b-3p hsa-miR-24-3p hsa-miR-26b-5p hsa-miR-27b-3p hsa-miR-30a-5p hsa-miR-326 hsa-miR-331-3p hsa-miR-34a-5p hsa-miR-34b-3p hsa-miR-34c-5p hsa-miR-449a hsa-miR-484 hsa-miR-532-3p hsa-miR-744-5p

microRNA set: GO0045603 positive regulation of endothelial cell differentiation
